Structure: musculoskeletal system (part 2 of 3)
Species: Xenopus laevis
Database: Alliance of Genome Resources curated wild-type expression
Description: Anatomical system that provides locomotion and physical support to the organism.
Identifier: XAO:0000168
Parent terms: is a anatomical system

Genes expressed here, continued:
- ranbp1.S: (NF stage 28, RNA in situ) PMID:10906471
- lmod1.L: (NF stage 29 and 30, RNA in situ) PMID:25431137
- pou5f3.2.L (POU class 5 homeobox 3, gene 2 L homeolog): (NF stage 15 to 16, RNA in situ) PMID:24715458
- irx1.L: (NF stage 28, RNA in situ) PMID:27940157; (NF stage 35 and 36, RNA in situ) PMID:18715948
- kcna2.S: (NF stage 20, RNA in situ) PMID:11406292
- fosb.L: (NF stage 28, RNA in situ) PMID:27576864; (NF stage 24, RNA in situ) PMID:27576864
- dimt1.L: (NF stage 24, RNA in situ) PMID:15254896
- pitx3.L (paired like homeodomain 3 L homeolog): (NF stage 22, RNA in situ) PMID:22826267; (NF stage 27, RNA in situ) PMID:22826267; 3 more
- enah.L: (NF stage 28, RNA in situ) PMID:15778995; (NF stage 35 and 36, RNA in situ) PMID:15778995
- tmod1.L: (NF stage 29 and 30, RNA in situ) PMID:25431137
- aldh1a3.L: (NF stage 52 to 53, RNA in situ) PMID:21509899; (NF stage 54 to 55, RNA in situ) PMID:21509899
- zbtb33.S: (NF stage 22, RNA in situ) PMID:19158185; (NF stage 37 and 38, RNA in situ) PMID:19158185
- txnip.L: (NF stage 26 to 32, RNA in situ) PMID:28634230
- smarca5.L (SNF2 related chromatin remodeling ATPase 5 L homeolog): (NF stage 35 and 36, RNA in situ) PMID:14729263; (NF stage 33 and 34, RNA in situ) PMID:16169710; 1 more
- atp2a1.S: (NF stage 18 to 45, RNA in situ) PMID:15763213; (NF stage 37 and 38, RNA in situ) PMID:21074636; 4 more
- atrx.L (ATRX chromatin remodeler L homeolog): (NF stage 29 and 30, RNA in situ) PMID:14729263; (NF stage 28 to 35/36, RNA in situ) PMID:14729263
- dlx3.S: (NF stage 33 and 34, RNA in situ) PMID:25446275; (NF stage 35 and 36 to 37/38, RNA in situ) PMID:25446275
- msx2.L: (NF stage 28 to 35/36, RNA in situ) PMID:22405964; (NF stage 33 and 34 to 37/38, RNA in situ) PMID:25446275
- unc45b.S: (NF stage 43, RNA in situ) PMID:20637071
- dlx6.L: (NF stage 35 and 36, RNA in situ) PMID:25446275; (NF stage 35 and 36 to 37/38, RNA in situ) PMID:25446275; 1 more
- six3.L: (NF stage 21, RNA in situ) PMID:12204251; (NF stage 24 to 37/38, RNA in situ) PMID:12204251
- nuak1.L: (NF stage 23, RNA in situ) PMID:16790480; (NF stage 29 and 30, RNA in situ) PMID:16790480
- sema3a.L: (NF stage 23 to 27, RNA in situ) PMID:18985750; (NF stage 32, RNA in situ) PMID:18985750; 3 more
- pax1.S: (NF stage 22, RNA in situ) PMID:23401059; (NF stage 37 and 38, RNA in situ) PMID:19618470; 4 more
- vax2.L: (adult frog stage, RNA in situ) PMID:18942138
- cldn5.L (claudin 5 (transmembrane protein deleted in velocardiofacial syndrome) L homeolog): (NF stage 35 and 36, RNA in situ) PMID:21069826
- cpeb4.S: (NF stage 29 and 30, RNA in situ) PMID:15763213
- tspan4.S: (NF stage 25, RNA in situ) PMID:22940433
- rbmx.S: (NF stage 25, RNA in situ) PMID:18521943
- aldh1a2.L: (NF stage 15, RNA in situ) PMID:11231062; (NF stage 14, RNA in situ) PMID:11231062; 3 more
- bmp3.L: (NF stage 29 and 30, RNA in situ) PMID:12885561
- obscn.L: (NF stage 27, RNA in situ) PMID:22826267
- dazap1.S: (NF stage 44, RNA in situ) PMID:19555680; (NF stage 32, RNA in situ) PMID:19555680
- sh3bp5l.L (SH3-binding domain protein 5 like homeolog): (NF stage 27 to 28, RNA in situ) PMID:17981148; (NF stage 26 to 29/30, RNA in situ) PMID:17981148
- per1.L: (NF stage 28, RNA in situ) PMID:25238599; (NF stage 27 to 28, RNA in situ) PMID:18716681; 1 more
- tcf21.L: (NF stage 66, RNA in situ) PMID:15744669
- rai1.S: (NF stage 33 and 34, RNA in situ) PMID:24878353; (NF stage 23, RNA in situ) PMID:24878353
- hoxb5.L: (NF stage 29 and 30, RNA in situ) PMID:28791673
- stim1.L: (NF stage 29 and 30, RNA in situ) PMID:22507908
- hey1.L: (NF stage 33 and 34, RNA in situ) PMID:24801179; (NF stage 16, RNA in situ) PMID:24801179; 2 more
- dmrta1.L: (NF stage 28 to 29/30, RNA in situ) PMID:16061812; (NF stage 28, RNA in situ) PMID:16061812
- pjvk.L: (NF stage 37 and 38, RNA in situ) PMID:15254896; (NF stage 24, RNA in situ) PMID:15254896; 1 more
- ednra.L: (NF stage 29 and 30, RNA in situ) PMID:18775422
- pgam5.L (PGAM family member 5, serine/threonine protein phosphatase, mitochondrial L homeolog): (NF stage 35 and 36, RNA in situ) PMID:28506997
- denr.L: (NF stage 35 and 36 to 37/38, RNA in situ) PMID:24155242
- prkag1.L: (NF stage 32, RNA in situ) PMID:22196400
- foxc1.L: (NF stage 20, RNA in situ) PMID:31128088; (NF stage 33 and 34, RNA in situ) PMID:31128088; 3 more
- ywhaq.L (tyrosine 3-monooxygenase/tryptophan 5-monooxygenase activation protein theta L homeolog): (NF stage 27, RNA in situ) PMID:12930777
- sox4.L: (NF stage 28, RNA in situ) PMID:25286121; (NF stage 26 to 28, RNA in situ) PMID:25286121
- pmp22.L: (NF stage 22, RNA in situ) PMID:25616247; (NF stage 29 and 30, RNA in situ) PMID:25616247; 5 more
- fermt2.L: (NF stage 26 to 35/36, RNA in situ) PMID:33999995; (NF stage 17, RNA in situ) PMID:21761481; 5 more
- hsp30c.L: (NF stage 28, RNA in situ) PMID:10570468; (NF stage 35 and 36, RNA in situ) PMID:10570468
- atp1b3.L: (NF stage 24 to 39, RNA in situ) PMID:11686233
- fzd6.S: (NF stage 35 and 36, RNA in situ) PMID:22028899
- ctdspl.S: (NF stage 28, RNA in situ) PMID:26013826; (NF stage 17, RNA in situ) PMID:26013826
- fgfrl1.L: (NF stage 26, RNA in situ) PMID:15254904
- trpv1.L: (NF stage 35 and 36, RNA in situ) PMID:30326274
- hoxa11.S: (NF stage 19, RNA in situ) PMID:22826267; (NF stage 32, RNA in situ) PMID:11472855; 1 more
- hoxd10.L: (NF stage 18, RNA in situ) PMID:24715458
- col1a1.S: (NF stage 25 to 29/30, RNA in situ) PMID:15201218; (NF stage 55 to 65, RNA in situ) PMID:26186213; 5 more
- arrb2.L (arrestin beta 2 L homeolog): (NF stage 24 to 33/34, RNA in situ) PMID:25403746
- prkag3.L: (NF stage 32, RNA in situ) PMID:22196400
- srsf3.S: (NF stage 32, RNA in situ) PMID:18521943
- spry1.L (sprouty RTK signaling antagonist 1 L homeolog): (NF stage 32, RNA in situ) PMID:24823862; (NF stage 32, RNA in situ) PMID:21062861
- cldn6.L: (NF stage 13 to 44, RNA in situ) PMID:14516656
- fez1.L: (NF stage 12 to 45, RNA in situ) PMID:10781957; (NF stage 45, RNA in situ) PMID:10781957
- atp1b1.L: (NF stage 19 to 25, RNA in situ) PMID:11686233; (NF stage 33 and 34, RNA in situ) PMID:29674317
- wdr54.L: (NF stage 28, RNA in situ) PMID:15977180
- atf4.L: (NF stage 31, RNA in situ) PMID:22006799; (NF stage 33 and 34, RNA in situ) PMID:22006799
- hnrnpk.S: (NF stage 22, RNA in situ) PMID:18725517; (NF stage 15, RNA in situ) PMID:18725517; 1 more
- chd3.L: (NF stage 28, RNA in situ) PMID:14729263; (NF stage 28 to 35/36, RNA in situ) PMID:14729263
- kcnn2.L: (NF stage 32, RNA in situ) PMID:22196400
- cdc42.L: (NF stage 13 to 15, RNA in situ) PMID:11944942
- erbb3.L: (NF stage 28, RNA in situ) PMID:16258939
- tead1.S: (NF stage 23, RNA in situ) PMID:17939122; (NF stage 27, RNA in situ) PMID:17939122; 1 more
- tshz1.S: (NF stage 33 and 34, RNA in situ) PMID:16916510
- tacc3.L: (NF stage 33 and 34, RNA in situ) PMID:27559128
- eif2b1.L: (NF stage 10 to 44, RNA in situ) PMID:15465491
- gata5.L: (NF stage 32, RNA in situ) PMID:23482489
- arhgap26.L: (NF stage 29 and 30, RNA in situ) PMID:21622574
- rbm24.L: (NF stage 13, RNA in situ) PMID:15763213; (NF stage 32, RNA in situ) PMID:10842088; 8 more
- hoxb1.L: (NF stage 19, RNA in situ) PMID:25343614
- hunk.L (hormonally up-regulated Neu-associated kinase L homeolog): (NF stage 29 and 30, RNA in situ) PMID:16790480
- adam9.L: (NF stage 25, RNA in situ) PMID:9882486
- pias4.L: (NF stage 28, RNA in situ) PMID:15496439; (NF stage 25 to 37/38, RNA in situ) PMID:15496439; 1 more
- tbx5.S: (NF stage 41, RNA in situ) PMID:21490068; (NF stage 25 to 29/30, RNA in situ) PMID:21490068; 3 more
- frs2.L: (NF stage 29 and 30, RNA in situ) PMID:11836786; (NF stage 26, RNA in situ) PMID:11836786
- myh4.L: (NF stage 39 to 40, RNA in situ) PMID:19389348; (NF stage 37 and 38, RNA in situ) PMID:22434732; 5 more
- myh9.L (myosin heavy chain 9 L homeolog): (NF stage 28, RNA in situ) PMID:15977180
- synm.S: (NF stage 29 and 30, RNA in situ) PMID:15763213
- hoxd1.S: (NF stage 26, RNA in situ) PMID:15031117
- cdkn2d.L: (NF stage 32, RNA in situ) PMID:25309971
- crim1.L: (NF stage 22, RNA in situ) PMID:22427856; (NF stage 28, RNA in situ) PMID:22427856
- gask1b.S: (NF stage 25, RNA in situ) PMID:18956345
- ctsb.S: (NF stage 28, RNA in situ) PMID:15977180
- dll4.L: (NF stage 29 and 30, RNA in situ) PMID:9533951; (NF stage 20, RNA in situ) PMID:16586348; 1 more
- dtx1.L: (NF stage 32, RNA in situ) PMID:14516693; (NF stage 26, RNA in situ) PMID:14516693
- zic1.S: (NF stage 17, RNA in situ) PMID:16892174; (NF stage 21 to 22, RNA in situ) PMID:20047651; 6 more
- ddx21.S: (NF stage 29 and 30, RNA in situ) PMID:15763213
- lmod3.L: (NF stage 29 and 30, RNA in situ) PMID:25431137; (NF stage 33 and 34, RNA in situ) PMID:25431137; 1 more
- rps3a.S: (NF stage 29 and 30, RNA in situ) PMID:10906471
- nkx3-1.L: (NF stage 35 and 36 to 42, RNA in situ) PMID:9013932; (NF stage 37 and 38, RNA in situ) PMID:16222714; 7 more
- nkx3-3.S: (NF stage 35 and 36 to 37/38, RNA in situ) PMID:25446275; (NF stage 35 and 36, RNA in situ) PMID:25446275; 2 more
- nkx6-3.L: (NF stage 2 (2-cell) to 44, RNA in situ) PMID:17450377
- rbm17.L: (NF stage 37 and 38, RNA in situ) PMID:15254896; (NF stage 28, RNA in situ) PMID:15254896
- srsf12.L (serine/arginine-rich splicing factor 12 L homeolog): (NF stage 20, RNA in situ) PMID:18521943; (NF stage 32, RNA in situ) PMID:18521943
- mmp16.L: (NF stage 15 to 33/34, RNA in situ) PMID:16609697
- lemd3.S: (NF stage 27, RNA in situ) PMID:12642484
- nedd4l.S: (NF stage 12 to 16, RNA in situ) PMID:24833518; (NF stage 24, RNA in situ) PMID:24833518
- myo10.L: (NF stage 21, RNA in situ) PMID:19718754; (NF stage 35 and 36, RNA in situ) PMID:19718754; 2 more
- eno1.L: (NF stage 29 and 30, RNA in situ) PMID:15763213
- gli1.S: (NF stage 26, RNA in situ) PMID:11044611; (NF stage 15, RNA in situ) PMID:23685334
- eya2.S: (NF stage 20, RNA in situ) PMID:21089078; (NF stage 35 and 36, RNA in situ) PMID:21089078
- twist1.S (twist family bHLH transcription factor 1 S homeolog): (NF stage 25, RNA in situ) PMID:15464575; (NF stage 25, RNA in situ) PMID:28870996; 12 more
- foxa2.L (forkhead box A2 L homeolog): (NF stage 28, RNA in situ) PMID:8735935
- ogt.L: (NF stage 26 to 32, RNA in situ) PMID:28634230
- tbx6r.L: (NF stage 25, RNA in situ) PMID:17051478
- sparc.S: (NF stage 25, RNA in situ) PMID:7848827; (NF stage 33 and 34, RNA in situ) PMID:7848827; 1 more
- azin2.S: (NF stage 33 and 34, RNA in situ) PMID:11287202
- zic4.L (Zic family member 4 L homeolog): (NF stage 19 to 23, RNA in situ) PMID:16871625
- mespa.L: (NF stage 20, RNA in situ) PMID:12558606; (NF stage 16, RNA in situ) PMID:28432217; 1 more
- pdgfra.L: (NF stage 27, RNA in situ) PMID:7655077
- c8h19orf47.L: (NF stage 13 to 45, RNA in situ) PMID:15763213
- fbxw7.L: (NF stage 32, RNA in situ) PMID:20047651; (NF stage 26 to 32, RNA in situ) PMID:20047651; 3 more
- ism1.L: (NF stage 37 and 38, RNA in situ) PMID:29162626; (NF stage 27 to 29/30, RNA in situ) PMID:12128218; 3 more
- ptch1.S: (NF stage 28, RNA in situ) PMID:17074314; (NF stage 18, RNA in situ) PMID:11165486; 6 more
- pkm.L: (NF stage 26 to 32, RNA in situ) PMID:28634230
- fam222b.S: (NF stage 35 and 36 to 37/38, RNA in situ) PMID:24155242
- fkbp1a.L: (NF stage 31, RNA in situ) PMID:9344875
- kmt2d.L: (NF stage 29 and 30, RNA in situ) PMID:30980591
- fryl.L: (NF stage 15, RNA in situ) PMID:30375416
- lzts2.S: (NF stage 32, RNA in situ) PMID:21445960; (NF stage 27, RNA in situ) PMID:21445960; 2 more
- satb2.S: (NF stage 33 and 34 to 37/38, RNA in situ) PMID:25446275; (NF stage 37 and 38, RNA in situ) PMID:25446275
- n4bp3.L: (NF stage 35 and 36, RNA in situ) PMID:28104388
- cd93.S: (NF stage 35 and 36, RNA in situ) PMID:18956346
- apln.L: (NF stage 37 and 38, RNA in situ) PMID:17412318; (NF stage 35 and 36, RNA in situ) PMID:17412318
- hmgn2.L: (NF stage 28, RNA in situ) PMID:18687117; (NF stage 28, RNA in situ) PMID:15977180; 1 more
- lmo1.L: (NF stage 20, RNA in situ) PMID:10603358; (NF stage 35 and 36, RNA in situ) PMID:10603358
- fgfr1.L: (NF stage 29 and 30, RNA in situ) PMID:7655077
- prkd1.S: (NF stage 28, RNA in situ) PMID:15763213
- fmr1.L: (NF stage 28, RNA in situ) PMID:20197067; (NF stage 33 and 34, RNA in situ) PMID:20197067; 1 more
- alx1.L: (NF stage 35 and 36 to 37/38, RNA in situ) PMID:25446275; (NF stage 33 and 34, RNA in situ) PMID:25446275
- foxc1.S: (NF stage 18, RNA in situ) PMID:26010523; (NF stage 32, RNA in situ) PMID:9767159
- six4.L: (NF stage 26, RNA in situ) PMID:11231090; (NF stage 39, RNA in situ) PMID:11231090; 1 more
- igfbpl1.L: (NF stage 21, RNA in situ) PMID:16894599
- rpf2.S: (NF stage 28 to 29/30, RNA in situ) PMID:15254896; (NF stage 24 to 26, RNA in situ) PMID:15254896; 1 more
- wnt6.S: (NF stage 40 to 42, RNA in situ) PMID:18224714; (NF stage 42, RNA in situ) PMID:18224714; 3 more
- pgam1.L: (NF stage 33 and 34, RNA in situ) PMID:29158442
- nkx2-3.S (NK2 homeobox 3 S homeolog): (NF stage 27 to 29/30, RNA in situ) PMID:11076677; (NF stage 32, RNA in situ) PMID:11076677; 2 more
- hs6st1.S: (NF stage 28 to 33/34, RNA in situ) PMID:19059363
- neurog2.L: (NF stage 17, RNA in situ) PMID:18571637; (NF stage 20, RNA in situ) PMID:12454929; 4 more
- gli1.L: (NF stage 23 to 25, RNA in situ) PMID:27320915; (NF stage 29 and 30 to 32, RNA in situ) PMID:27320915
- twist1.L (twist family bHLH transcription factor 1 L homeolog): (NF stage 28, RNA in situ) PMID:27241911; (NF stage 29 and 30, RNA in situ) PMID:31297068; 1 more
- kcnq1.L: (NF stage 11 to 28, RNA in situ) PMID:18931301
- neurog1.L: (NF stage 20 to 22, RNA in situ) PMID:19161242
- taf1b.L: (NF stage 32, RNA in situ) PMID:21896182
- twsg2.S: (NF stage 33 and 34, RNA in situ) PMID:15005575
- adam13.L: (NF stage 22, RNA in situ) PMID:9070330; (NF stage 25 to 27, RNA in situ) PMID:9070330; 1 more
- src.S: (NF stage 28, RNA in situ) PMID:19123139; (NF stage 28 to 31, RNA in situ) PMID:19123139
- pax8.L: (NF stage 20, RNA in situ) PMID:21526205; (NF stage 19, RNA in situ) PMID:21526205; 4 more
- bsg.L: (NF stage 28, RNA in situ) PMID:25127994
- rnd1.L: (NF stage 20 to 22, RNA in situ) PMID:10556059; (NF stage 27, RNA in situ) PMID:10556059
- pcdh8l.L: (NF stage 20, RNA in situ) PMID:28829038
- meis3.L: (NF stage 18, RNA in situ) PMID:36279927
- zeb1.L (zinc finger E-box binding homeobox 1 L homeolog): (NF stage 26 to 32, RNA in situ) PMID:28634230
- ttn.L: (NF stage 66, RNA in situ) PMID:3663225; (NF stage 29 and 30, RNA in situ) PMID:19347954
- tent5a.L: (NF stage 40, RNA in situ) PMID:30291163
- fubp1.L: (NF stage 33 and 34, RNA in situ) PMID:12403722
- ilk.S: (NF stage 25, RNA in situ) PMID:15773899; (NF stage 25 to 44, RNA in situ) PMID:15773899
- ras-dva1.L: (NF stage 45 to 46, RNA in situ) PMID:21056124
- frs3.S (fibroblast growth factor receptor substrate 3 S homeolog): (NF stage 28, RNA in situ) PMID:25446028; (NF stage 25 to 35/36, RNA in situ) PMID:25446028; 1 more
- rest.L: (NF stage 19, RNA in situ) PMID:16525062
- eps15l1.S: (NF stage 35 and 36, RNA in situ) PMID:22724065
- slc43a2.L: (NF stage 37 and 38, RNA in situ) PMID:21069826
- crem.L: (NF stage 28, RNA in situ) PMID:27576864
- nucleolin.L: (NF stage 25, RNA in situ) PMID:35041640; (NF stage 32, RNA in situ) PMID:35041640
- kctd15.L: (NF stage 25, RNA in situ) PMID:22811273
- alcam.L: (NF stage 29 and 30, RNA in situ) PMID:18598690; (NF stage 33 and 34, RNA in situ) PMID:18598690; 1 more
- ptk7.L: (NF stage 29 and 30, RNA in situ) PMID:7655077
- gins2.L (GINS complex subunit 2 (Psf2 homolog) L homeolog): (NF stage 31 to 37/38, RNA in situ) PMID:15533822; (NF stage 33 and 34, RNA in situ) PMID:18509549; 1 more
- greb1.L: (NF stage 23, RNA in situ) PMID:21529371; (NF stage 28, RNA in situ) PMID:21529371
- mat2a.L: (NF stage 32, RNA in situ) PMID:15465491; (NF stage 10 to 44, RNA in situ) PMID:15465491
- arid3a.S: (NF stage 19, RNA in situ) PMID:15680369; (NF stage 17, RNA in situ) PMID:15680369
- tlx1.L: (NF stage 32, RNA in situ) PMID:9915574
- efnb2.L (ephrin B2 L homeolog): (NF stage 32 to 33/34, RNA in situ) PMID:10603345
- usf1.S: (NF stage 33 and 34, RNA in situ) PMID:18585979; (NF stage 19, RNA in situ) PMID:18585979; 4 more
- celf2.L: (NF stage 35 and 36, RNA in situ) PMID:19757395; (NF stage 18, RNA in situ) PMID:19757395; 2 more
- lmo3.S: (NF stage 26, RNA in situ) PMID:28584091
- tbx6.L: (NF stage 28, RNA in situ) PMID:22954963; (NF stage 19, RNA in situ) PMID:22954963; 4 more
- pfkfb2.L: (NF stage 26, RNA in situ) PMID:23623824; (NF stage 40, RNA in situ) PMID:23623824
- lmo2.S (LIM domain only 2 S homeolog): (NF stage 24, RNA in situ) PMID:18718762
- synj2bp.L: (NF stage 28, RNA in situ) PMID:15606486; (NF stage 28 to 35/36, RNA in situ) PMID:15606486
- cdh4.L: (NF stage 28, RNA in situ) PMID:18182442; (NF stage 18, RNA in situ) PMID:18182442
- flrt2.L: (NF stage 32 to 40, RNA in situ) PMID:14688794
- runx1.L: (NF stage 33 and 34, RNA in situ) PMID:20235229; (NF stage 32, RNA in situ) PMID:20235229; 1 more
- aplnr.L (apelin receptor L homeolog): (NF stage 26, RNA in situ) PMID:18718762
- impact.L: (adult frog stage, RNA in situ) PMID:10066441; (NF stage 28, RNA in situ) PMID:10066441
- pfkfb3.S: (NF stage 26, RNA in situ) PMID:23623824; (NF stage 40, RNA in situ) PMID:23623824
- sfrp1.L: (NF stage 29 and 30, RNA in situ) PMID:9806925; (NF stage 35 and 36, RNA in situ) PMID:9806925; 1 more
- nexn.S: (NF stage 29 and 30, RNA in situ) PMID:19347954
- gnl3.L: (NF stage 13 to 29/30, RNA in situ) PMID:17000755
- hoxc8.S: (NF stage 26, RNA in situ) PMID:12617829
- ror2.L: (NF stage 28, RNA in situ) PMID:21663658; (NF stage 29 and 30 to 31, RNA in situ) PMID:19660447
- myo10.2.S: (NF stage 26, RNA in situ) PMID:19712673
- nme4.L: (NF stage 32, RNA in situ) PMID:19123928
- hdgf.L: (NF stage 35 and 36, RNA in situ) PMID:18094028
- dll1.L (delta-like 1 L homeolog): (NF stage 33 and 34, RNA in situ) PMID:8100141; (NF stage 20, RNA in situ) PMID:16554046; 8 more
- wnt11.S: (NF stage 29 and 30 to 31, RNA in situ) PMID:19660447; (NF stage 22, RNA in situ) PMID:15708567; 7 more
- cap1.L: (NF stage 29 and 30, RNA in situ) PMID:19598124; (NF stage 40, RNA in situ) PMID:19598124
- nr6a1.S (nuclear receptor subfamily 6 group A member 1 S homeolog): (NF stage 16 to 17, RNA in situ) PMID:9025060; (NF stage 21, RNA in situ) PMID:9025060
- gja3.L (gap junction protein alpha 3 L homeolog): (NF stage 32, RNA in situ) PMID:28237331
- gata5.S: (NF stage 29 and 30 to 31, RNA in situ) PMID:19660447
- ifitm1.S: (NF stage 28, RNA in situ) PMID:15977180; (NF stage 33 and 34, RNA in situ) PMID:15977180
- gatm.L: (NF stage 41, RNA in situ) PMID:19598125; (NF stage 25, RNA in situ) PMID:19598125; 1 more
- prkg1.S: (NF stage 29 and 30, RNA in situ) PMID:15763213
- gtpbp2.L: (NF stage 25, RNA in situ) PMID:24858484; (NF stage 35 and 36, RNA in situ) PMID:24858484
- gata6.L (GATA binding protein 6 L homeolog): (NF stage 29 and 30 to 31, RNA in situ) PMID:19660447
- lhx5.S: (NF stage 45, RNA in situ) PMID:17110173
- rcsd1.L: (NF stage 29 and 30, RNA in situ) PMID:28237811; (NF stage 37 and 38, RNA in situ) PMID:28237811; 3 more
- omp.S: (NF stage 66, RNA in situ) PMID:9596523
- ibsp.L: (NF stage 66, RNA in situ) PMID:18723083
- myl3.S: (NF stage 25, RNA in situ) PMID:15736168; (NF stage 37 and 38, RNA in situ) PMID:15736168
- hes5.5.S: (NF stage 19 to 21, RNA in situ) PMID:16077089
- higd1a.L: (NF stage 29 and 30, RNA in situ) PMID:9831640
- gpr4l.L: (NF stage 35 and 36, RNA in situ) PMID:26244992
- baz2b.S: (NF stage 31, RNA in situ) PMID:22826267
- foxm1.S: (NF stage 35 and 36, RNA in situ) PMID:15744668
- cdknx.L (cyclin-dependent kinase inhibitor xic1 L homeolog): (NF stage 17, RNA in situ) PMID:18571637; (NF stage 22, RNA in situ) PMID:12441292; 13 more
- sall1.L: (NF stage 26, RNA in situ) PMID:27820600
- sh3rf1.S: (NF stage 22 to 66, RNA in situ) PMID:16125690
- dkk1.S: (NF stage 21, RNA in situ) PMID:17266950; (NF stage 32, RNA in situ) PMID:10495270; 1 more
- park7.L (parkinson protein 7 L homeolog): (adult frog stage, RNA in situ) PMID:12128062
- hspd1.S: (NF stage 32, RNA in situ) PMID:18570684
- odc1.L: (NF stage 33 and 34, RNA in situ) PMID:11287202
- c1h12orf43.L: (NF stage 29 and 30, RNA in situ) PMID:25157132
- omp.L: (NF stage 66, RNA in situ) PMID:9596523; (NF stage 35 and 36, RNA in situ) PMID:12454929
- ino80.L: (NF stage 28 to 35/36, RNA in situ) PMID:14729263
- zyx.L: (NF stage 26, RNA in situ) PMID:18297730
- fzd7.L (frizzled class receptor 7 L homeolog): (NF stage 33 and 34, RNA in situ) PMID:10446283; (NF stage 17, RNA in situ) PMID:10751186; 4 more
- hoxa13.S: (NF stage 55, RNA in situ) PMID:11472855; (NF stage 50 to 52, RNA in situ) PMID:12557213
- net1.S: (NF stage 29 and 30, RNA in situ) PMID:15763213
- meis1.S: (NF stage 25, RNA in situ) PMID:11960001
- hnrnpa1.S (heterogeneous nuclear ribonucleoprotein A1 S homeolog): (NF stage 32, RNA in situ) PMID:18521943; (NF stage 25, RNA in situ) PMID:18521943
- sema6b.L: (NF stage 28 to 32, RNA in situ) PMID:18985750; (NF stage 23 to 27, RNA in situ) PMID:18985750; 2 more
- kcna7.L: (NF stage 20, RNA in situ) PMID:11406292
- entpd2.L: (NF stage 19 to 39, RNA in situ) PMID:16380227
- smurf1.L: (NF stage 20, RNA in situ) PMID:16973150
- tbxt.S: (NF stage 18, RNA in situ) PMID:17065233
- eed.L: (NF stage 35 and 36, RNA in situ) PMID:25617436; (NF stage 33 and 34, RNA in situ) PMID:19877271
- wnt5a.L: (NF stage 28, RNA in situ) PMID:21663658
- atoh7.S: (NF stage 18, RNA in situ) PMID:12454929
- mcam.L: (NF stage 26 to 32, RNA in situ) PMID:28634230
- prdm1.S: (NF stage 21, RNA in situ) PMID:25690332; (NF stage 26, RNA in situ) PMID:25690332
- ptbp1.S: (NF stage 33 and 34, RNA in situ) PMID:23124965
- rbfox2.L: (NF stage 28, RNA in situ) PMID:15763213; (NF stage 13, RNA in situ) PMID:15763213
- mkln1.L: (NF stage 33 and 34, RNA in situ) PMID:35543155
- f2r.L: (NF stage 31, RNA in situ) PMID:14516676; (NF stage 22 to 66, RNA in situ) PMID:14516676
- nfkb2.L: (NF stage 13 to 21, RNA in situ) PMID:9461408; (NF stage 22 to 44, RNA in situ) PMID:9461408
- tbx1.S (T-box 1 S homeolog): (NF stage 31 to 35/36, RNA in situ) PMID:15736267; (NF stage 29 and 30, RNA in situ) PMID:22434732; 2 more
- ccdc50.L: (NF stage 35 and 36, RNA in situ) PMID:15254896; (NF stage 24, RNA in situ) PMID:15254896; 1 more
- mmp9.S: (NF stage 57 to 61, RNA in situ) PMID:16681648
- bax.S: (NF stage 62, RNA in situ) PMID:15497139
- actc1.L: (NF stage 16 to 17, RNA in situ) PMID:38925637; (NF stage 40, RNA in situ) PMID:20067786; 48 more
- cby1.S: (NF stage 28, RNA in situ) PMID:25220153; (NF stage 28 to 29/30, RNA in situ) PMID:25220153
- eno3.L: (NF stage 55, RNA in situ) PMID:16458881
- cdc42ep5.L: (NF stage 25, RNA in situ) PMID:23994638
- hoxb7.L: (NF stage 18, RNA in situ) PMID:25343614
- fli1.S: (NF stage 37 and 38, RNA in situ) PMID:8155576; (NF stage 28, RNA in situ) PMID:25002680
- itga8.S: (NF stage 44, RNA in situ) PMID:20977901
- dnmbp.S: (NF stage 26 to 37/38, RNA in situ) PMID:30863317; (NF stage 26, RNA in situ) PMID:30863317
- bmpr1b.L: (NF stage 35 and 36, RNA in situ) PMID:26780949
- aqp4.L: (NF stage 27, RNA in situ) PMID:12454924
- ppif.L: (NF stage 29 and 30, RNA in situ) PMID:15763213
- aldoa.L: (NF stage 23, RNA in situ) PMID:9427528; (NF stage 40, RNA in situ) PMID:9427528; 5 more
- gli2.S: (NF stage 41, RNA in situ) PMID:12620982
- scx.L (scleraxis bHLH transcription factor L homeolog): (NF stage 51 to 60, RNA in situ) PMID:16470627; (NF stage 53 to 60, RNA in situ) PMID:16470627; 2 more
- nkx2-6.L: (NF stage 32, RNA in situ) PMID:11076677
- gsc.L: (NF stage 37 and 38, RNA in situ) PMID:11076758; (NF stage 35 and 36 to 42, RNA in situ) PMID:9013932
- daam1.S: (NF stage 25 to 35/36, RNA in situ) PMID:15533824
- fgf8.L: (NF stage 15 to 29/30, RNA in situ) PMID:19660447; (NF stage 26, RNA in situ) PMID:15254904; 7 more
- mnt.L (MAX network transcriptional repressor L homeolog): (NF stage 27, RNA in situ) PMID:15973701
- col18a1.L: (NF stage 20, RNA in situ) PMID:12175494; (NF stage 37 and 38, RNA in situ) PMID:12175494; 1 more
- chrna1.L: (NF stage 20 to 32, RNA in situ) PMID:19598125; (NF stage 41, RNA in situ) PMID:19598125; 2 more
- lrrn1l.L: (NF stage 37 and 38, RNA in situ) PMID:15254896; (NF stage 24, RNA in situ) PMID:15254896
- nkx2-5.L (NK2 homeobox 5 L homeolog): (NF stage 27 to 29/30, RNA in situ) PMID:11076677; (NF stage 45, RNA in situ) PMID:19890915; 17 more
- nog4.S: (NF stage 26, RNA in situ) PMID:16168719; (NF stage 24, RNA in situ) PMID:16168719
- acta2.L: (NF stage 42, RNA in situ) PMID:18855898; (NF stage 42, RNA in situ) PMID:21531708; 3 more
- csrp3.L (cysteine and glycine rich protein 3 L homeolog): (NF stage 40 to 41, RNA in situ) PMID:12755335
- app.L: (NF stage 1 to 66, RNA in situ) PMID:11744158
- bmal1.S: (NF stage 32, RNA in situ) PMID:18716681; (NF stage 35 and 36, RNA in situ) PMID:18716681; 2 more
- flrt3.L: (NF stage 28, RNA in situ) PMID:14688794
- ccn1.S: (NF stage 28 to 33/34, RNA in situ) PMID:12702657
- npr1.L: (NF stage 32, RNA in situ) PMID:37162198
- rtn2.L: (NF stage 22, RNA in situ) PMID:15765506; (NF stage 24, RNA in situ) PMID:15765506; 1 more
- gadd45g.L: (NF stage 16 to 18, RNA in situ) PMID:12385755; (NF stage 32, RNA in situ) PMID:21854844
- vegfa.L: (NF stage 29 and 30, RNA in situ) PMID:10340752; (NF stage 29 and 30, RNA in situ) PMID:9729498; 4 more
- slc2a1.L: (NF stage 29 and 30, RNA in situ) PMID:17486538; (NF stage 20, RNA in situ) PMID:17486538
- tead2.S: (NF stage 37 and 38, RNA in situ) PMID:17939122; (NF stage 33 and 34, RNA in situ) PMID:17939122; 1 more
- prdx6.S: (NF stage 23 to 24, RNA in situ) PMID:21920462; (NF stage 33 and 34, RNA in situ) PMID:21920462; 1 more
- rpl4.L: (NF stage 32, RNA in situ) PMID:9375795
- clip1.L (CAP-Gly domain containing linker protein 1 L homeolog): (NF stage 29 and 30, RNA in situ) PMID:22507908
- dicer1.L: (NF stage 18, RNA in situ) PMID:34531379
- timp3.L: (NF stage 66, RNA in situ) PMID:9573343
- foxd3.L: (NF stage 25, RNA in situ) PMID:25002680; (NF stage 16 to 17, RNA in situ) PMID:15223346
- prdm1.L: (NF stage 22 to 40, RNA in situ) PMID:30157169
- gadd45a.S: (NF stage 32, RNA in situ) PMID:21854844
- srcap.L: (NF stage 29 and 30, RNA in situ) PMID:14729263; (NF stage 28 to 35/36, RNA in situ) PMID:14729263
- csnk2a1.S: (NF stage 29 and 30, RNA in situ) PMID:15893974
- sim2.S: (NF stage 29 and 30 to 35/36, RNA in situ) PMID:11091086; (NF stage 35 and 36, RNA in situ) PMID:11091086
- ucp2.L: (NF stage 64, RNA in situ) PMID:16458881; (NF stage 62, RNA in situ) PMID:16458881
- matn1.L: (NF stage 41, RNA in situ) PMID:22764049
- foxc2.S (forkhead box C2 S homeolog): (NF stage 35 and 36, RNA in situ) PMID:20431116
- hes2.L: (NF stage 14 to 15, RNA in situ) PMID:17008450
- s1pr5.L: (NF stage 32, RNA in situ) PMID:20712001; (NF stage 37 and 38, RNA in situ) PMID:20712001
- emx2.L: (NF stage 33 and 34, RNA in situ) PMID:25446275; (NF stage 26, RNA in situ) PMID:17765217; 4 more
- nradd.S: (NF stage 24, RNA in situ) PMID:15533829; (NF stage 35 and 36, RNA in situ) PMID:15533829; 1 more
- bcar3.L: (NF stage 33 and 34, RNA in situ) PMID:26631802
- hk1.L (hexokinase 1 L homeolog): (NF stage 28, RNA in situ) PMID:11091085
- bmp4.L: (NF stage 45, RNA in situ) PMID:19890915; (NF stage 41, RNA in situ) PMID:19890915; 5 more
- id3.L: (NF stage 22, RNA in situ) PMID:14651922; (NF stage 37 and 38, RNA in situ) PMID:14651922; 5 more
- hoxd9.S: (NF stage 55, RNA in situ) PMID:11472855; (NF stage 20 to 32, RNA in situ) PMID:11472855
- runx3.L: (NF stage 40, RNA in situ) PMID:20433948
- mt-cyb: (NF stage 29 and 30, RNA in situ) PMID:19347954
- elapor2.L: (NF stage 40, RNA in situ) PMID:17475571
- msx1.S: (NF stage 37 and 38 to 66, RNA in situ) PMID:25446275; (NF stage 35 and 36, RNA in situ) PMID:25446275
- rmnd5a.L: (NF stage 33 and 34, RNA in situ) PMID:35543155; (NF stage 33 and 34, RNA in situ) PMID:25793641; 1 more
- dact1.S: (NF stage 26, RNA in situ) PMID:16219036
- ran.S: (NF stage 27, RNA in situ) PMID:10906471
- spry4.L: (NF stage 32, RNA in situ) PMID:21062861; (NF stage 32, RNA in situ) PMID:24823862
- tnni1.2.L: (NF stage 22 to 23, RNA in situ) PMID:18230740; (NF stage 29 and 30, RNA in situ) PMID:12049779; 2 more
- celf1.L: (NF stage 25, RNA in situ) PMID:15548579; (NF stage 26, RNA in situ) PMID:19757395; 5 more
- sdha.L: (NF stage 29 and 30, RNA in situ) PMID:15763213
- myc.S (MYC proto-oncogene, bHLH transcription factor S homeolog): (NF stage 28, RNA in situ) PMID:10373021
- srebf2.L: (NF stage 32, RNA in situ) PMID:24155242; (NF stage 35 and 36 to 37/38, RNA in situ) PMID:24155242
- smad2.S: (NF stage 29 and 30 to 35/36, RNA in situ) PMID:20807570; (NF stage 37 and 38, RNA in situ) PMID:15496439; 1 more
- cdh2.S: (NF stage 29 and 30 to 31, RNA in situ) PMID:19660447
- myl4.L: (NF stage 29 and 30 to 35/36, RNA in situ) PMID:12204257; (NF stage 33 and 34 to 39, RNA in situ) PMID:15736168; 1 more
- myog.L: (NF stage 40, RNA in situ) PMID:22434732; (NF stage 39 to 40, RNA in situ) PMID:25796573; 9 more
- hspb1.L: (NF stage 12 to 40, RNA in situ) PMID:17987658; (NF stage 29 and 30, RNA in situ) PMID:15763213
- fkbp10.L: (NF stage 22, RNA in situ) PMID:10842073; (NF stage 29 and 30, RNA in situ) PMID:10842073
- wee2.L: (NF stage 17, RNA in situ) PMID:12217326; (NF stage 25, RNA in situ) PMID:12217326
- xv2r1.L: (NF stage 66, RNA in situ) PMID:15048691
- mov10.L: (NF stage 32, RNA in situ) PMID:28096217
- prdx5.L: (NF stage 23 to 24, RNA in situ) PMID:21920462; (NF stage 40 to 41, RNA in situ) PMID:21920462; 3 more
- rfx7.L (regulatory factor X7 L homeolog): (NF stage 25, RNA in situ) PMID:24530844
- pard6b.S: (NF stage 13 to 21, RNA in situ) PMID:10704862; (NF stage 28, RNA in situ) PMID:10704862
- fstl1.L: (NF stage 29 and 30, RNA in situ) PMID:9920730
